JNJ-26483327
Homo sapiens, DGIdb

Targets (9):
- YES1 (YES proto-oncogene 1, Src family tyrosine kinase): inhibitor; ChEMBL, TTD
- SRC (SRC proto-oncogene, non-receptor tyrosine kinase): inhibitor; ChEMBL
- ERBB2 (erb-b2 receptor tyrosine kinase 2): inhibitor; ChEMBL, TTD
- FLT4 (fms related receptor tyrosine kinase 4): inhibitor; ChEMBL, TTD
- EGFR (epidermal growth factor receptor): inhibitor; ChEMBL, TTD
- FYN (FYN proto-oncogene, Src family tyrosine kinase): inhibitor; ChEMBL, TTD
- ERBB4 (erb-b2 receptor tyrosine kinase 4): inhibitor; ChEMBL
- LYN (LYN proto-oncogene, Src family tyrosine kinase): inhibitor; ChEMBL, TTD
- LCK (LCK proto-oncogene, Src family tyrosine kinase): inhibitor; ChEMBL, TTD
